# acquired angioedema

Organism: Rattus norvegicus
Source: Alliance of Genome Resources disease annotations
Evidence codes: IEA electronic annotation

An angioedema that is characterized by an acquired deficiency of (C1-INH) caused by either consumption or inactivation.

Associated genes (4):
- F7 (coagulation factor VII): marker via orthology, IEA based on F7 (Hsa)
- Xpnpep2 (X-prolyl aminopeptidase 2): implicated via orthology, IEA based on XPNPEP2 (Hsa)
- F2 (coagulation factor II, thrombin): marker via orthology, IEA based on F2 (Hsa)
- F12 (coagulation factor XII): marker via orthology, IEA based on F12 (Hsa)

Identifier: DOID:0080941
Synonyms: AEACEI; angioedema induced by ACE inhibitors
Parent terms: is a angioedema
